Organism: Canis lupus familiaris
Source: Gene Ontology annotations
Aspect: biological process
Evidence codes: IBA biological aspect of ancestor; IEA electronic annotation

Genes annotated directly (2):
- ALOX12B (arachidonate 12-lipoxygenase, 12R type): involved in, IBA
- ALOXE3 (arachidonate lipoxygenase 3): involved in, IBA; IEA

GO term: hepoxilin biosynthetic process
The chemical reactions and pathways resulting in the formation of hepoxilins, a class of bioactive icosanoids with roles in the regulation of cell physiology.
Identifier: GO:0051122
Synonyms: hepoxilin anabolism; hepoxilin biosynthesis; hepoxilin formation; hepoxilin synthesis
Parent terms: is a long-chain fatty acid biosynthetic process
